# RNA polymerase III assembly

Organism: Mus musculus
Source: Gene Ontology annotations
Aspect: biological process
Evidence codes: IBA biological aspect of ancestor

The aggregation, arrangement and bonding together of a set of components to form the eukaryotic RNA polymerase III complex.

Genes annotated directly (1):
- Pfdn5 (prefoldin 5): involved in, IBA

Identifier: GO:1990115
Synonyms: DNA-directed RNA polymerase III complex assembly; RNA Polymerase III complex assembly
Parent terms: is a protein-containing complex assembly
